DACH2 (dachshund family transcription factor 2)
Homo sapiens, ChEA3 tissue library, hematopoietic

Content: genes co-expressed with the factor in samples of this tissue

Co-expressed genes (300):
AC016991.1, NENFP3, RPL17P19, CHRNA1, PRPF38AP1, RP11-404K5.1, AC005740.3, AC025263.3, HK2P1, RCE1, PPP1R3E, CUL1P1, ACACB, DUX4L28, DUX4L17, A1BG, RPL21P47, MED15P5, ZNF90P3, CCT6B, MTCYBP27, RPS12P23, HSPE1P5, DBNDD1, TMEM14DP,
RP11-323I15.2, DRD2, ANOS2P, AC004953.1, LRRC37A, LRRC56, FBXW9, TKFC, KCNA1, FRG1HP, SLC24A1, HTR2C, HNRNPA1P18, ZNF470, POTEA, RP11-5G18.2, C12orf76, ZNF382, LRRC37A9P, ACER3, RP11-14J7.7, C1orf159, RPL39P38, YBX1P6, MTCO1P7,
CLEC4E, TATDN1, SAMD12, ARPIN, RPL5P12, HNRNPA1P71, SPRYD4, NIFKP7, RP11-163G10.2, PDCD6IPP2, RPSAP66, SUZ12P1, RP11-465B22.3, DUX4L16, ZFP91-CNTF, HNRNPA1L3, MYO15A, ZNF425, CALHM1, RP3-486D24.1, C1orf87, AC006042.8, RP11-488C13.1, SLC46A1, NRBF2P5,
RP11-241F15.7, AC007040.11, SPATA17, EEF1A1P28, CTD-2521M24.13, ODAD1, CYP3A43, FANCB, PODNL1, SUB1P1, RNF125, TACC2, AC000089.3, RP11-1110J8.1, DHX40, LARP6, MCMDC2, SLC29A4, CTD-2017D15.1, GRHL1, MOGAT3, SNRPGP7, BEND2, GPR87, RFTN2,
LIAS, ORC6, XXBAC-BCX105G6.12, CD2BP2, AC016712.1, SLC12A8, AC083899.1, DMGDH, RPL5P8, USHBP1, RP11-941H19.1, CTC-543D15.1, CTD-2116N17.1, CHST6, RP11-10D7.5, HNRNPA1P53, ZNF844, UNC13C, TTPA, SOX13, CCDC198, LYPD4, LRRC37A16P, GGT6, FAM9C,
PLXDC1, NAP1L6P, ADCY8, NMNAT1, PCDHA5, TCF23, RPL21P3, ITIH5, ABCA8, CAMK2B, ADRA1A, RFC1, Z97634.3, WDR93, CDH18, UQCRHL, FUT2BP, RP11-73B8.1, SLC7A14, RP11-16F15.2, ADAM29, RP1-292L20.2, ZNF788P, RSPH10B, CA14,
SPC24, GABRR1, MTND5P12, CNDP1, TBC1D7, COX6B2, DNAL1, C9orf152, NIM1K, ZNF483, PPP5D1P, SEPTIN2P1, CHDH, STRA6, FTLP13, FN3K, ZBTB8A, LENG9, DBP, RP11-54D18.4, KIAA1755, RP11-1348G14.1, EEF1A1P36, KLK11, CTD-2566J3.2,
C4orf36, RSPH10B2, TFAP4, CFAP74, CHST9, STPG1, RPL3P5, EMP2, TRIM51BP, CNOT10, TSPAN10, CTD-2270N23.1, MTCO3P27, RP1-296G17.3, KCNK6, ZSWIM7, KCNE1, RP11-231P20.2, ZNF774, NEK8, FBXO48, ZNF713, SYP, AC009414.1, HAMP,
RPL7AP34, MDS2, HSD17B13, ENPP3, ZNF200, WNT9B, ADGRF1, FITM2, TRIM51EP, SVOP, AC008132.13, RP11-354K4.1, P3H4, GTF2IRD1, CNGB1, HCAR1, TGIF2P1, GALNT9, RP11-467J12.4, SAMD5, RASSF9, LRRC37B, GTF2IRD2, TTLL10, DOCK8-AS1,
MOBP, SLITRK2, CPT1C, CHST5, SLC7A9, LRMDA, KIF7, ATP6V0D2, RHOXF1P3, TMEM67, RBM22P2, MTND4P29, SLC51A, PIGR, MED31, AC010287.1, LIN7B, MYH7B, FMO3, ESR2, RP11-309P22.1, SPATA6, C2orf92, GPC2, MAGIX,
RGS9, ASGR1, RP11-267J23.1, RP11-111M22.2, SLC30A4, RP11-83J16.1, FRRS1L, CSRP2, PLPP2, SEC14L6, RPL6P25, VSTM4, AARD, RP11-112N19.2, PDE4C, FRRS1, INGX, CYP27C1, VIPR2, SHH, GNAL, ANKRD62, MAS1, CLLU1, TRIM51FP,
ATP8B1, RGS7, RPL21P17, ARHGEF4, BCAS4, RP6-218J18.2, SCN2B, HAP1, CA5A, RP11-492M23.2, DRAXIN, AP005901.1, RPL7AP30, PGA3, PLA2G4C, RPL7P49, DNAJC21, SCN1A, AC073065.3, C3orf70, POPDC1, GLB1L3, SMIM31, MAPT, AC010412.1
